Gene set: Heart - Atrial Appendage Male 50-59
Species: Homo sapiens
Database: Enrichr library GTEx Tissues V8 2023
Set type: genes expressed above or below average in a tissue or tissue sample
Resource: https://gtexportal.org/home/

Up-regulated or higher (100):
LRRC10, MYBPHL, CYCS, HCN4, TNNT2, CIB2, RABGAP1L, MYZAP, DHRS7C, PRKAG2, SYNPO2L, MT1HL1, WNK2, CSDC2, C14orf180, NMRK2, PAM, NPPA, KCNIP2, SBK3, BCO2, MYLK3, ACTC1, MTUS2, TMEM182,
PCOLCE2, ITGB1BP2, SBK2, HTRA3, CORIN, MYL7, UQCRB, NES, RILPL1, TECRL, MYH6, TMT1B, SLC25A4, RD3L, RYR2, SLC8A1, ALPK2, LAPTM4B, DOK7, TBX5, CHRNE, FABP3, POPDC2, GRXCR2, ADAMTS7,
DKK3, DAND5, RBM20, ANKRD1, OTOGL, OR10P1, SSTR5, S100A1, NEBL, NRTN, SHD, ASPG, MYL4, PXDNL, GATA4, EIF1AY, SLC4A3, KLHL31, NKX2-5, ENG, SLC41A1, NDUFAB1, TNNI3K, SCN5A, BMP10,
TRIM55, FBXO40, PRR32, CASQ2, CYSLTR2, MYOZ2, HRC, HSPB3, CRIP2, CCDC141, IGSF5, FBLN2, OR8B8, NPPB, PLA2G5, FITM2, RBPMS2, TBX20, CYP2J2, KRABD3, ADAMTSL2, HHATL, FGF12, MYBPC3, HSPB2
